beta-alanine biosynthetic process
Arabidopsis thaliana, Gene Ontology annotations

The chemical reactions and pathways resulting in the formation of beta-alanine (3-aminopropanoic acid), an achiral amino acid and an isomer of alanine. It occurs free (e.g. in brain) and in combination (e.g. in pantothenate) but it is not a constituent of proteins.

Identifier: GO:0019483
Synonyms: beta-alanine anabolism; beta-alanine biosynthesis; beta-alanine formation; beta-alanine synthesis
Parent terms: is a amino acid biosynthetic process; is a non-proteinogenic amino acid biosynthetic process
Aspect: biological process
Evidence codes: IBA biological aspect of ancestor; IEA electronic annotation

Genes annotated directly (3):
- PYD1 (pyrimidine 1): involved in, IEA
- PYD2 (pyrimidine 2): involved in, IEA
- BETA-UP (beta-ureidopropionase): involved in, IBA; IEA
